microRNA set: uterus morphogenesis (GO:0061038)
Species: Homo sapiens
Database: miEAA, GO Annotations indirect mature

microRNAs (20):
hsa-miR-604, hsa-let-7c-3p, hsa-miR-6762-3p, hsa-miR-136-5p, hsa-miR-21-5p, hsa-miR-4738-5p, hsa-miR-210-3p, hsa-miR-4666b, hsa-miR-6842-3p, hsa-let-7b-5p, hsa-let-7a-5p, hsa-miR-421, hsa-miR-664a-3p, hsa-miR-3936, hsa-miR-4760-3p, hsa-miR-647, hsa-miR-369-3p, hsa-miR-18a-3p, hsa-miR-30b-5p, hsa-miR-183-5p
